Organism: Homo sapiens
Source: Harmonizome dataset Pathway Commons Protein-Protein Interactions
Set type: interacting protein
Association: protein-protein associations from low-throughput or high-throughput protein-protein interaction data
Measurement: association by data aggregation

Genes (495):
RPS15, MDN1, NAF1, DNAJB1, RPL13A, FLOT2, GPATCH4, NOLC1, RBM12, AP2A2, EIF2S3, USP1, COIL, GDI2, PPP1R9A, RPL17, EEF2, RPS16, STK11, MCM2, ATP6V1B2, PSMC6, PPID, STOM, ZW10,
RPL35, BAG2, ITGA4, ACTN4, ITGAV, MRPL13, NAPG, RPL29, RPL21, ZBTB33, CACYBP, ARHGEF1, ERLIN2, CAND1, MRPS34, RPL10A, HNRNPH2, RNF2, MACF1, LDHB, CSNK2A2, FLNA, PRNP, AIMP2, DDX1,
RAB5C, PSME3, ECPAS, HNRNPF, ZYX, KPNB1, RALY, CCT4, STX4, IPO5, EPB41, HDAC1, FAU, RAP1B, FLOT1, HADHA, TLN1, RAP2B, CSNK2A1, EFTUD2, SNRNP70, ACACA, SNRPD2, MYL6, COPE,
OLA1, IWS1, YWHAQ, RPL23A, AP2M1, ARL2, SART3, HNRNPDL, EIF5, CNOT1, PSMB1, ATP5F1C, NECAP2, NAT10, ALDOA, PHB1, GART, ARF6, TFRC, STXBP3, RUVBL1, RPL7, APOBEC3C, GTPBP4, SNRPN,
TERT, GMPS, ILK, RPL14, PRPS2, RBBP4, EEF1B2, WDR43, RCC2, SNAP23, SUB1, ARHGEF10, IDI1, UBE2M, XRCC5, UBE2L3, FN1, WDR70, ANXA1, CORO1B, ACTBL2, SNRPA, CUL4B, PINX1, PSMG2,
WDR20, COMT, CRTAP, CLIC5, RPS10, LIN28B, PDAP1, WRAP53, POLR2I, ACLY, RPL28, PSMB2, YWHAG, EIF3K, RPL36, DHX9, AP2A1, PRDX6, AARS1, URB1, ATP5F1B, SEPTIN2, MYL2, CPSF6, NUFIP1,
CKAP5, PGK1, RAB11B, LIN28A, KANK2, UBR5, EIF3B, POLR2C, RPL12, HMGB2, VPS35, PDIA6, SRSF9, CAPZB, UBC, MYL12B, RPL5, PFKP, DHX30, TKT, RCC1, MYCBP2, AHCYL1, KIDINS220, NOP10,
LRRC59, SPTBN1, NUP155, MYH9, PAICS, MYH10, PUF60, DLD, LARP7, JMJD6, SUPT6H, MAP4, DDX47, KRT18, LYAR, RPL4, H1-5, SAR1A, BZW2, DKC1, SNU13, NCBP1, HMBOX1, HMGA1, RAC1,
PFKL, HSPG2, YWHAE, HNRNPK, BMP2K, SLC3A2, ALDH1B1, ATP5F1A, DMWD, DDX21, CFL1, NDUFA5, RPL27A, COPB1, SSB, LRBA, PAFAH1B2, FERMT3, VPS28, RPS26, CPSF7, ZNF639, PELP1, PCNA, NAPA,
EIF5B, RPL8, UBE2N, EIF3H, CELF2, KDM4A, LDHA, NOP58, XRCC6, RPS24, TP53, TUBB6, SRI, PTGES3, SYNCRIP, TFAM, TUBB4B, IPO4, KPNA2, EMG1, H2AZ2, YWHAZ, GSTK1, QKI, SEC24C,
STIP1, KRT10, H2BC11, USP12, ESYT2, C11orf58, HNRNPA1, PSMD13, USP39, SMAP2, VCL, PGAM5, PPIB, CLIC2, MRPS23, PSMA5, ITGB1, NOP56, SEC22B, GLRX3, EIF4A1, ACTR3, RAB35, RAE1, GPN3,
PPP1CA, IGF2BP3, AP2B1, TPR, RPS25, PPP2R1A, ELAVL1, PSMG1, PSMD11, KRT5, BCR, TGS1, LGALS1, TGM2, TARS1, SUMO2, RPN1, PRMT5, TPM3, KRT31, IMPDH2, MRPS28, ANP32B, RSL1D1, RPS7,
DAB2, WDR48, IQGAP1, ABCF1, IKBKG, PRPF4, TK1, PPP1R9B, GPN1, NAA15, TTLL12, NACA, VAPA, RPA1, SMCHD1, SRP14, PI4KA, SET, NDUFA2, RPL15, CLNS1A, STON2, NELFE, PHGDH, HNRNPUL1,
PSMB3, DHX15, CTNND1, FLNB, GLUD1, MYL4, WRN, SUZ12, SF1, NEDD4L, RRP9, U2AF1, TRAF6, SUPT5H, POLR1C, YWHAB, PDLIM5, AKR1C1, LCP1, AFDN, PDCD5, RPL31, IGF2R, PDCD10, CPNE1,
YWHAH, MDH2, ZBTB2, PRDX3, CAP1, YTHDF2, PSMB5, TTC9C, GNAI3, SHQ1, BOP1, SRSF3, NDUFA9, RAB10, CNN2, ITGA5, CORO1C, RAB7A, VPS26A, MAPRE1, GALE, SF3B1, CLTB, SSBP1, POLR2G,
CLTC, EIF4H, RTRAF, GSTO1, RPLP2, NDUFV2, PABIR2, EPN1, ILF3, LSM12, RSU1, PSMA6, SNRPD1, BAG6, SNRPE, YES1, ESYT1, ZNHIT3, YBX1, PRPF19, TARDBP, ST13, PHLPP2, NEDD4, TRAP1,
LASP1, PPP2CA, PKM, KPNA1, ARPC4, MPP1, KRT1, NARS1, HSPA5, SUMO1, NDUFS3, SIPA1, KRT2, TRMT11, CCT5, G6PD, NUP210, SLC25A1, AP3M1, FARSB, VASP, PSMA2, XPO1, PRKCB, SNRPD3,
ANXA2, CSNK2B, TCOF1, MSN, AHCYL2, CAPZA1, DIAPH1, KARS1, USP15, MCM3, PABPC1, NPM1, HSPA1B, ACOT13, MRTO4, CBX3, CCT2, H2BC12L, PA2G4, NUCLEOLIN, FUS, FEN1, SF3A3, ZNHIT6, FSCN1,
SEC23B, RPL24, PICALM, QARS, KPNA6, FDFT1, C1QBP, NUP205, SNRPB, RNH1, EIF3A, BMI1, FBL, MRPS6, EPS15, HMGB1, ENO1, ALYREF, P3H1, GAR1, EIF3F, MCM6, TARBP1, DIMT1, RAD51AP1,
SRSF1, RPL6, ARPC3, YLPM1, PHLPP1, SND1, PDHB, SEPTIN9, RPA2, SEC61B, PRMT1, RTCB, DDX18, DDX6, H2AC1, BROX, RPS23, RUVBL2, AHNAK, SCRIB

Gene list: NHP2
NHP2 ribonucleoprotein. This gene is a member of the H/ACA snoRNPs (small nucleolar ribonucleoproteins) gene family. snoRNPs are involved in various aspects of rRNA processing and modification and have been classified into two families: C/D and H/ACA. The H/ACA snoRNPs also include the DKC1, NOLA1 and NOLA3 proteins. These four H/ACA snoRNP proteins localize to the dense fibrillar components of nucleoli and to coiled (Cajal) bodies in the nucleus. Both 18S rRNA production and rRNA pseudouridylation are impaired if any one of the four proteins is depleted. The four H/ACA snoRNP proteins are also components of the telomerase complex. This gene encodes a protein related to Saccharomyces cerevisiae Nhp2p. Alternative splicing results in multiple transcript variants. [provided by RefSeq, Oct 2008] (NCBI Entrez Gene Database, 55651)
Link: http://www.ncbi.nlm.nih.gov/gene/55651
